# PMC11079205__F4

Organism: Homo sapiens
Source: Harmonizome dataset PFOCR Pathway Figure Associations 2024
Set type: pathway
Association: protein-pathway associations extracted from figures in published literature
Measurement: association by literature curation

Incretin hormones’ effect on bone (Pathway Figure Optical Character Recognition, )

Genes (7):
GIP, GIPR, GLP2R, IGF1, PTH, PYY, RUNX2

Study: PMC11079205
Link: https://pfocr.wikipathways.org/figures/PMC11079205__F4.html
